Organism: Bos taurus
Source: Gene Ontology annotations
Aspect: biological process
Evidence codes: IBA biological aspect of ancestor; IEA electronic annotation; ISS sequence or structural similarity

Genes annotated directly (4):
- RHAG (Rh associated glycoprotein): involved in, IEA; IBA; ISS
- RHBG (Rh family B glycoprotein): involved in, IEA; ISS; IBA
- RHCG (Rh family C glycoprotein): involved in, IEA; ISS; IBA
- AQP1 (aquaporin 1): involved in, ISS

Genes annotated directly: involved in, IEA (4):
- SLC12A2 (solute carrier family 12 member 2)
- LOC282685 (rhesus-like protein)
- AQP8 (aquaporin 8)
- A0AAF6YHR7

GO term: ammonium transmembrane transport
The process in which ammonium is transported across a membrane. Ammonium is the cation NH4+.
Identifier: GO:0072488
Synonyms: ammonium membrane transport
Parent terms: is a transmembrane transport; is a nitrogen compound transport
